Organism: Canis lupus familiaris
Source: Gene Ontology annotations
Aspect: cellular component
Evidence codes: IBA biological aspect of ancestor; IEA electronic annotation

Genes annotated directly (2):
- BIN2 (bridging integrator 2): is active in, IBA | located in, IEA
- CD2AP (CD2 associated protein): is active in, IEA

Genes annotated directly: located in, IEA (23):
A0A8I3NY26, AFAP1L1, AMOTL2, ARAP1, ARHGEF2, ASAP1, CTTN, DBNL, DOCK5, FERMT3, FLII, HNRNPK, KIF9, PALLD, PHLDB2, PLEC, QTRT1, SCIN, SH3GL1, SH3PXD2A, SH3PXD2B, SVIL, VCL

GO term: podosome
An actin-rich adhesion structure characterized by formation upon cell substrate contact and localization at the substrate-attached part of the cell, contain an F-actin-rich core surrounded by a ring structure containing proteins such as vinculin and talin, and have a diameter of 0.5 mm.
Identifier: GO:0002102
Parent terms: is a actin-based cell projection
